Compounds and their targets, Probes & Drugs
Organism: Homo sapiens

ABT-737: BCL2L1 (biochemical pActivity 7.85); BCL2 (biochemical pActivity 7.98); BCL2L2 (biochemical pActivity 7.18)
PD082127: BCL2L1 (biochemical pActivity 7.89); BCL2 (biochemical pActivity 5.3)
PD147274: BCL2L1 (biochemical pActivity 7.91; cellular pActivity 5.26); BCL2 (biochemical pActivity 8.34; cellular pActivity 5.17)
PD134257: BCL2L1 (biochemical pActivity 8.0)
PD082281: BCL2L1 (biochemical pActivity 8.05)
PD083147: BCL2L1 (biochemical pActivity 8.11)
(Rac)-APG-2575: BCL2L1 (biochemical pActivity 8.19); BCL2 (biochemical pActivity 8.89); BCL2L11 (biochemical pActivity 8.89)
PD147839: BCL2L1 (biochemical pActivity 8.22); BCL2L2 (biochemical pActivity 6.61); BCL2 (biochemical pActivity 7.89)
PD129814: BCL2L1 (biochemical pActivity 8.38); BCL2L2 (biochemical pActivity 6.36); BCL2 (biochemical pActivity 8.06)
PD146798: BCL2L1 (biochemical pActivity 8.4); BCL2 (biochemical pActivity 8.21)
PD147358: BCL2L1 (biochemical pActivity 8.52); BCL2 (biochemical pActivity 7.92); BCL2L2 (biochemical pActivity 6.27)
PD146843: BCL2L1 (biochemical pActivity 8.52); BCL2L2 (biochemical pActivity 6.56); BCL2 (biochemical pActivity 8.3)
PD147833: BCL2L1 (biochemical pActivity 8.6); BCL2 (biochemical pActivity 6.52)
PD146709: BCL2L1 (biochemical pActivity 8.77; cellular pActivity 5.63); BCL2 (biochemical pActivity 8.19; cellular pActivity 5.53)
PD147466: BCL2L1 (biochemical pActivity 9.11); BCL2 (biochemical pActivity 6.85)
PPC5: BCL2L1 (cellular pActivity 6.5)
PD142498: BCL2L1 (cellular pActivity 7.03)
PD142217: BCL2L1 (cellular pActivity 7.15)
XZ424: BCL2L1 (cellular pActivity 7.3); CRBN (cellular pActivity 7.3)
PPC6: BCL2L1 (cellular pActivity 7.4)
SIAIS361034: BCL2L1 (cellular pActivity 7.43)
PP5: BCL2L1 (cellular pActivity 7.58)
PD142159: BCL2L1 (cellular pActivity 7.97)
PZ15227: BCL2L1 (cellular pActivity 8.03)
PD142163: BCL2L1 (cellular pActivity 8.2)
PROTAC Bcl-xL degrader-2: BCL2L1 (cellular pActivity 8.32); VHL (cellular pActivity 8.32)
PD142173: BCL2L1 (cellular pActivity 8.35)
PD173425: BCL2L1 (cellular pActivity 8.55); BCL2 (cellular pActivity 8.15)
XZ739: BCL2L1 (cellular pActivity 8.6)
PD169829: BCL2L1 (covalent)
PD169994: BCL2L1 (covalent)
PD170001: BCL2L1 (covalent; biochemical pActivity 5.96; cellular pActivity 5.25); BCL2 (biochemical pActivity 4.56); BCL2L2 (biochemical pActivity 5.4)
PD169997: BCL2L1 (covalent; biochemical pActivity 6.51; cellular pActivity 5.62); BCL2L2 (biochemical pActivity 4.84); BCL2 (biochemical pActivity 5.7)
DT2216: BCL2L1 (degrader; cellular pActivity 7.24); VHL (cellular pActivity 7.2)
PD006098: BCL2L1 (inhibitor)
WEHI-539: BCL2L1 (inhibitor; biochemical pActivity 8.85)
PD169858: BCL2L1 (inhibitor; covalent)
ML258: BCL2L11 (biochemical pActivity 6.1)
PD145923: BCL2L2 (biochemical pActivity 4.51); BCL2 (biochemical pActivity 5.13)
PD147040: BCL2L2 (biochemical pActivity 4.62); BCL2 (biochemical pActivity 4.87)
